Set: regulation of endocytosis (GO:0030100)
Species: Caenorhabditis elegans
Database: WormEnrichr library GO Biological Process 2018
Set type: genes annotated to a Gene Ontology biological process

Genes (19):
- ced-10 (Ras-related protein ced-10)
- rfgp-1 (ADP-ribosylation factor GTPase-activating protein 1)
- mca-3 (Calcium-transporting ATPase)
- sel-5 (Serine/threonine-protein kinase sel-5)
- mtm-1 (Phosphatidylinositol-3,5-bisphosphate 3-phosphatase mtm-1)
- cnt-2 (Arf-GAP with ANK repeat and PH domain-containing protein cnt-2)
- vps-34 (Phosphatidylinositol 3-kinase catalytic subunit type 3)
- cup-4 (Acetylcholine receptor-like protein cup-4)
- sdpn-1 (SH3 domain-containing protein)
- unc-41 (Putative stoned B-like protein)
- rab-21 (Ras-related protein Rab-21)
- rab-5 (small monomeric GTPase)
- sel-2 (Putative neurobeachin homolog)
- arf-1 (ADP-ribosylation factor 1-like 2)
- dab-1 (PID domain-containing protein)
- chc-1 (putative clathrin heavy chain 1)
- mtm-3 (Phosphatidylinositol-3,5-bisphosphate 3-phosphatase MTMR3)
- cup-5 (Polycystin cation channel PKD1/PKD2 domain-containing protein)
- nekl-2 (Serine/threonine-protein kinase nekl-2)
